# viral release from host cell

Organism: Sus scrofa
Source: Gene Ontology annotations
Aspect: biological process
Evidence codes: IEA electronic annotation

The dissemination of mature viral particles from a host cell, e.g. by cell lysis or the budding of virus particles from the cell membrane.

Genes annotated directly: involved in, IEA (7):
CAV2 CHMP2A CHMP2B PC VPS37B VPS4A ZNF502

Further genes annotated to more specific terms (5):
CHMP1A, CHMP4A, CHMP5, CHMP6, VPS4B

Identifier: GO:0019076
Synonyms: release of virus from host; viral exit; viral release; viral shedding; virus exit from host cell
Parent terms: is a viral process; is a exit from host cell; part of viral life cycle
Child terms with annotated genes: non-lytic viral release (8)
